# endosalpingiosis

Organism: Danio rerio
Source: Alliance of Genome Resources disease annotations
Evidence codes: IEA electronic annotation

A female reproductive system disease characterized by the growth of fallopian tube-like epithelium outside the fallopian tube.

Associated genes (1):
- smad2 (SMAD family member 2): implicated via orthology, IEA based on SMAD2 (Hsa)

Identifier: DOID:11427
Parent terms: is a endometriosis
